Organism: Homo sapiens
Source: Gene Ontology annotations
Aspect: biological process
Evidence codes: IBA biological aspect of ancestor; IDA direct assay; IEA electronic annotation; IMP mutant phenotype; ISS sequence or structural similarity; TAS traceable author statement

Genes annotated directly (9):
- ACMSD (aminocarboxymuconate semialdehyde decarboxylase): involved in, TAS PMID:12140278; TAS PMID:19843166; IEA
- IDO2 (indoleamine 2,3-dioxygenase 2): involved in, IDA PMID:17671174; IEA; IBA; ISS PMID:17499941
- KYNU (kynureninase): involved in, IMP PMID:17334708; IEA; IBA
- AFMID (arylformamidase): involved in, IEA; IBA
- IL4I1 (interleukin 4 induced 1): involved in, IDA PMID:17356132; IDA PMID:25767141; IDA PMID:32818467; IDA PMID:32866000
- HAAO (3-hydroxyanthranilate 3,4-dioxygenase): involved in, IEA
- IDO1 (indoleamine 2,3-dioxygenase 1): involved in, TAS PMID:2109605; IEA; IBA
- KMO (kynurenine 3-monooxygenase): involved in, IDA PMID:26752518; TAS; IEA
- TDO2 (tryptophan 2,3-dioxygenase): involved in, IDA PMID:27762317; IEA; IBA

GO term: L-tryptophan catabolic process
The chemical reactions and pathways resulting in the breakdown of L-tryptophan.
Identifier: GO:0006569
Synonyms: tryptophan breakdown; tryptophan catabolism; tryptophan degradation
Parent terms: is a amino acid catabolic process; is a aromatic amino acid catabolic process; is a indole-containing compound catabolic process; is a proteinogenic amino acid catabolic process
